Phenotype: decreased circulating bicarbonate level
Species: Mus musculus
Database: Mouse Genome Informatics, Mammalian Phenotype annotations of single-gene genotypes
Description: reduced concentration of inorganic salts that contain the -HCO3 radical in the circulation, which are an important factor in regulating the pH of the blood
Identifier: MP:0003017
Synonyms: reduced circulating bicarbonate level
Parent terms: is a abnormal circulating bicarbonate level

Genes whose perturbation gives this phenotype (10):
- Wnk4 (WNK lysine deficient protein kinase 4): Wnk4<tm1Suc>/Wnk4<+> PMID:17488636; Wnk4<em1Cjc>/Wnk4<em1Cjc> PMID:30765526
- Wwox (WW domain-containing oxidoreductase): Wwox<tm1.1Mald>/Wwox<tm1.1Mald> PMID:19936220
- Slc26a7 (solute carrier family 26, member 7): Slc26a7<tm1Sole>/Slc26a7<tm1Sole> PMID:19723628
- Klhl3 (kelch-like 3): Klhl3<tm1.1Slin>/Klhl3<+> PMID:30148674; Klhl3<tm1.1Slin>/Klhl3<tm1.1Slin> PMID:30148674
- Ca2 (carbonic anhydrase 2): Car2<n>/Car2<n> PMID:3126501; Car2<tm1(KOMP)Vlcg>/Car2<tm1(KOMP)Vlcg> PMID:25143453
- Atp6v1b1 (ATPase, H+ transporting, lysosomal V1 subunit B1): Atp6v1b1<tm1Choo>/Atp6v1b1<tm1Choo> PMID:16174750
- Slc4a5 (solute carrier family 4, sodium bicarbonate cotransporter, member 5): Slc4a5<tm1.1Boet>/Slc4a5<tm1.1Boet> PMID:22082831
- Slc4a1 (solute carrier family 4 (anion exchanger), member 1): Slc4a1<tm1Llp>/Slc4a1<tm1Llp> PMID:17409310
- Slc9a8 (solute carrier family 9 (sodium/hydrogen exchanger), member 8): Slc9a8<Gt(YHB273)Byg>/Slc9a8<Gt(YHB273)Byg> PMID:22575219
- Slc4a4 (solute carrier family 4 (anion exchanger), member 4): Slc4a4<tm1Ges>/Slc4a4<tm1Ges> PMID:17192275; Slc4a4<tm1Ges>/Slc4a4<+> PMID:17192275
